Generalized Epilepsy with Febrile Seizures Plus, Type 3
Rattus norvegicus, Rat Genome Database disease ontology annotations

Identifier: DOID:9005485
Synonyms: GEFS+, TYPE 3; GEFSP3
Parent terms: is a generalized epilepsy with febrile seizures plus; is a familial febrile seizures 8
Evidence codes: ISO sequence orthology

Genes annotated directly (1):
- Gabrg2 (gamma-aminobutyric acid type A receptor subunit gamma 2): ISO from ClinVar PMID:25741868
